# immunoglobulins

Organism: Homo sapiens
Source: Harmonizome dataset GeneRIF Biological Term Annotations
Set type: biological term
Association: gene-biological term associations from literature-supported statements describing functions of genes
Measurement: association by literature curation

Genes (9):
- CD1D (CD1d molecule)
- CD1B (CD1b molecule)
- FCGRT (Fc gamma receptor and transporter)
- CRP (C-reactive protein)
- B2M (beta-2-microglobulin)
- FCRLA (Fc receptor like A)
- CD1C (CD1c molecule)
- NFKB1 (nuclear factor kappa B subunit 1)
- CD1A (CD1a molecule)
